# regulation of type II interferon production (GO:0032649)

Organism: Mus musculus
Source: miEAA, GO Annotations indirect mature

microRNAs (15):
- mmu-miR-129-5p
- mmu-miR-139-5p
- mmu-miR-181a-5p
- mmu-miR-1912-3p
- mmu-miR-1930-5p
- mmu-miR-1934-5p
- mmu-miR-202-3p
- mmu-miR-3074-1-3p
- mmu-miR-3086-3p
- mmu-miR-5098
- mmu-miR-5116
- mmu-miR-5135
- mmu-miR-669a-3-3p
- mmu-miR-669a-3p
- mmu-miR-669o-3p
